# MP_INCREASED_EMBRYONIC_NEUROEPITHELIUM_THICKNESS

Organism: Mus musculus
Source: MSigDB 2026.2.Mm, Mammalian Phenotype Ontology

increased width of the epithelial cell layer that lines the neural tube and develops into the nervous system and into the neural crest cells

Members (7):
Alx1 Apaf1 Brd2 H2-Oa Itgb1 Ovol2 Scube1

Exact source: MP:0012702
